Organism: Candida parapsilosis CDC317
Source: Gene Ontology annotations
Aspect: biological process
Further genes annotated only to more specific terms: 302
Evidence codes: IEA electronic annotation

Genes annotated directly (3):
- CPAR2_808150 (uncharacterized protein): acts upstream of or within, IEA
- GCR3 (Gcr3p): acts upstream of or within, IEA
- RNH35 (ribonuclease H2 catalytic subunit): acts upstream of or within, IEA

GO term: RNA metabolic process
The cellular chemical reactions and pathways involving RNA, ribonucleic acid, one of the two main type of nucleic acid, consisting of a long, unbranched macromolecule formed from ribonucleotides joined in 3',5'-phosphodiester linkage.
Identifier: GO:0016070
Synonyms: RNA metabolism
Parent terms: is a nucleic acid metabolic process
Child terms with annotated genes: mitochondrial RNA metabolic process (4); tRNA metabolic process (72); RNA catabolic process (21); RNA modification (34); mRNA metabolic process (52); rRNA metabolic process (28); RNA biosynthetic process (240); RNA decapping (1)
